Cell type: Smooth muscle cell, Aortic root
Species: Mus musculus
Database: CellMarker 2.0
Cell Ontology: CL:0000192
Papers: Atheroprotective roles of smooth muscle cell phenotypic modulation and the TCF21 disease gene as revealed by single-cell analysis. Nature medicine 2019 (PMID 31359001)
Tissue: Aortic root
Condition: normal

Marker genes (3):
- Lgals3 (lectin, galactose binding, soluble 3): experiment (PMID 31359001)
- Tagln (transgelin): experiment (PMID 31359001)
- Cnn1 (calponin 1): experiment (PMID 31359001)
